Set: Noonan syndrome KRAS
Species: Homo sapiens
Database: Enrichr library Rare Diseases AutoRIF ARCHS4 Predictions
Set type: genes associated with a disease
Resource: https://amp.pharm.mssm.edu/geneshot/

Genes (200):
ABCC1, ACIN1, ACTR2, ADAR, AKT1, ANAPC2, ANKRD52, APH1A, ARAP1, ARHGEF11, ARHGEF2, ATXN2L, ATXN7L3, B4GALT5, BAG6, BAZ2A, BCL3, BCL9L, BLTP2, CARM1, CCAR2, CDC42BPB, CEBPB, CENPB, CHMP4B,
CHPF2, CIC, CLASRP, CLCN7, CMTR1, CNOT3, CPSF7, CSK, CSNK1G2, CTDSP2, DCAF15, DENND4B, DENND5A, DHX38, DLST, DNAJC5, DNM2, DOT1L, EHBP1L1, EHD1, EIF4G1, ELF4, ELL, EML3, ERF,
FAM120A, FAM168B, FBRS, FBXL19, FLII, FOSL2, FURIN, GAA, GAK, GANAB, GATAD2A, GNAI2, GNB1, GNB2, GRAMD1A, GRINA, GRK2, HELZ2, HIRA, HNRNPL, HNRNPUL1, HNRNPUL2, HTT, HUWE1, IGF2R,
ILRUN, INPPL1, INTS1, ISY1-RAB43, KDM2A, KDM5C, KDM6B, KHNYN, KHSRP, KLF13, KLF16, KMT2B, LAMP1, LASP1, LRP10, MAFG, MAN2B1, MAPKAPK2, MCL1, MED25, MGAT1, MINK1, MOGS, MYH9, MYO9B,
N4BP1, NACC1, NCOR2, NFE2L1, NFKB2, NOP9, NUCB1, OGFR, PACS1, PACSIN2, PATL1, PBX2, PFKFB3, PHRF1, PICALM, PIK3R5, PIM3, PLEKHM2, PNPLA6, POLR2A, PPARD, PPP1R12C, PPP1R18, PPP1R9B, PPP3R1,
PPP6R1, PPTC7, PRKACA, PRKCD, PRR12, PRRC2A, PTPN23, RAB35, RAB5C, RAD23B, RAPGEF1, RELB, REXO1, RNF19B, RXRA, SBF1, SBNO2, SCAF1, SDF4, SEC16A, SEC61A1, SEPTIN9, SF1, SH3BP5L, SIRPA,
SKI, SLC6A6, SMG5, SP1, SRCAP, SRRM2, STAT6, STK40, STRN4, SUN2, SUPT6H, SZRD1, TAOK2, TATDN2, TBC1D2B, TCF20, TFE3, TGFB1, TGOLN2, TICAM1, TLN1, TMEM127, TMEM259, TMEM63B, TNIP1,
TRAPPC10, TRIM25, TRIP10, TRIP12, U2AF2, UBR4, UBTF, UPF1, USF2, USP12, USP19, VASP, WDR1, WDR81, WDTC1, XAB2, ZC3H12A, ZC3H7B, ZDHHC5, ZMIZ2, ZNF316, ZNF592, ZNF710, ZNF865, ZSWIM8
